# SP3 (mouse)

Organism: Mus musculus
Source: Enrichr library TRANSFAC and JASPAR PWMs
Set type: genes with a predicted binding motif of a transcription factor near the promoter
Resource: http://jaspar.genereg.net/html/DOWNLOAD/

Genes (1129):
Odad4, Pdlim5, Tfe3, Eddm13, Slc17a1, Cd63, Chst2, Ndufa9, Gtpbp2, Slc25a41, Spns2, Basp1, Itpr3, Rtbdn, 1700065D16Rik, Srfbp1, Hif1a, Mroh7, Ccpg1, Lad1, Rab6b, Lkaaear1, Sgk1, Rdh1, Efnb2,
Samtor, Pygo1, Gtf2i, B3gat1, Lypd9, Nipsnap3b, Ank3, Mrps14, Gabpa, Zdhhc15, Mrap, Pgghg, Ovol2, Ccdc106, Ubap2l, Osbpl7, Sos2, Erbin, Gng8, Baat, Klra17, Rbm4b, Rab5b, Tgif2, Akap10,
Exosc5, Zmym4, Cradd, Cdc14a, Nedd9, Immp2l, Rpl21, Plaat3, P2ry4, Cited2, Mc5r, Ntng2, Fbf1, Prmt8, Ccbe1, Mblac2, Kcnk2, H2-T23, Dmrtc1b, Med24, Cox7c, Amdhd1, Cd72, Oas1g, Klk8,
Crebzf, Evl, Lasp1, Fam184a, Pard6g, Lhx8, Hnrnpl, Sap130, Gnb1l, Magea10, Cdc23, Slc30a9, C1qbp, Adamts13, Selenon, Zfp971, Sfxn2, Mapk1, Acod1, Slc38a1, Olfm1, Add2, Ccdc183, Mitf, Zfp143,
Met, Tbc1d17, Or2r2, Kcnj2, Magec2, Polr3g, Hdac1, Tnfaip3, Dach1, Pacsin1, Adra1d, Chrd, Them5, Cars2, Slc6a15, Rsph1, Mertk, Pea15a, Hrh2, Mbd6, AI464131, Hhatl, Rprml, Thpo, AI467606,
Pnpla1, Vnn3, Psap, Cdc42bpa, Oasl1, Ajm1, Grin2d, Zfp968-ps, Mif4gd, Slc1a5, Csrp3, Grifin, Cbfa2t3, Phf23, Slc45a3, Ncald, Ccdc38, Atxn7l2, Hcfc1r1, Zfp944, Ces1c, Sprr2b, Optc, Sntg2, Slc29a1,
Pof1b, Sema5b, Igf2bp1, Carns1, Gm14288, Fyn, Akap8, Rhoh, Vax2, Tle3, Fbxo3, Nherf2, Ppp1r14a, Stmnd1, Wnt5b, Sstr2, Kdm4d, Slc1a3, Nfe2l3, Clk3, Tspan1, Pecr, Yeats4, Synj2, Tnrc6a,
Cebpa, Bcorl1, Rims4, Ifnar2, Rhoj, Scd2, 6030498E09Rik, 4930522H14Rik, Rps16, Smarcd1, Baiap2l1, Grhl3, Ccdc89, Usp28, Rai1, Syne2, Acaa1a, Cd4, Cfp, Gabrr3, Fbxo24, Cyth2, Syt10, Zfp867, Rbm41,
Nfia, Gcnt1, Glrx, Mgat2, Slc25a11, Gatd1, Slc30a1, Megf11, Abtb2, AK010878, Slc19a2, Clec4d, Satb2, Grm2, Ptger4, Zfand2a, Pcdh7, Aatf, Stac3, Pmm2, Zfyve1, Nxnl2, Mt1, Gp1bb, Ccdc68,
2310079G19Rik, Cks2, Snai1, Arid3c, Ago2, Ghr, Vwa5b1, Krtap13-22, Cdh5, Adcy6, Erlec1, Fbxl19, Acvr1, Angptl7, Abr, Qrich2, Paqr6, Mfap2, Fibcd1, Il4i1, Mapk8ip1, Rtn4ip1, Hmgn2, Rsph4a, Pard6b,
Wnk2, Bin1, Hspa5, Mogat1, NANOGPD, Spmip6, Tspo, Maml3, Mnd1, Tfap2a, Adnp, Mep1a, Fbxl7, Akr1c18, Ucp2, Prr15l, Vmn1r195, Oprm1, Ankrd63, Erich6, Lamp5, Ppp1r18, Gpr15, Aldh8a1, Csmd1,
Gpr162, Ska1, Jak1, Srpk2, Kazn, Klhl21, Prkaa2, Slc38a5, Ugdh, Gata1, Enoph1, Hcst, 2310030G06Rik, Crtap, Ltb4r1, Mat2a, Ints13, Med7, Kiss1r, Sik3, Sod3, Son, Tfap2c, Mlana, Slc25a44,
Chd3, Or4k6, Sepsecs, Echdc1, Lrrc8e, Nckap5l, Igf2, Dact2, Zfp277, Tep1, Or55b4, Plcb2, Crhr1, Trp53bp2, Tmem87a, Sox30, Antxr1, Tmem253, Lhx2, Nalf1, U2af2, Actl6a, Cnksr3, Ap5s1, Anxa11,
Ccdc30, Ubc, Zcchc3, Cyth4, Bbs7, Adamts18, Twist2, Myd88, Barx1, Riox2, Kctd7, Anxa3, Cpsf3, Dlx3, Atg101, Glb1, Arhgap5, Aspscr1, Ros1, Triap1, Fbxw2, Tdrd9, Ccnd2, Trappc4, Madd,
Efna4, Elavl2, Zfp966, Cracd, Snx1, Brwd3, Ptk2b, Six5, Xlr5b, Adm, Acot6, Lao1, Nfatc1, 1700018B08Rik, Msr1, Nr2f1, Maco1, Adamts4, Eif4enif1, Fabp7, Uncx, Map4k1, Poldip3, Vim, Tbc1d8b,
Sptbn2, Olfm2, Hoxd1, Slc19a1, Sash1, Spatc1, Afg3l2, Rpl7l1, Cables1, Atg4c, Nmt2, Heph, Gja1, Dguok, Shank2, Asb3, Ubl4a, Peli3, Nrg1, Spata31, C1qtnf5, Senp3, Slc25a53, Egln3, Lgals9,
Arhgap32, Corin, Rbbp6, Prr16, Grk3, Fyco1, Map3k1, Gprc5a, Rxylt1, Tmem223, Hmgb4, Rdh8, Actr3, Dennd3, Adprh, Pdcd10, Neto1, Smarcc1, Hephl1, Adpgk, Foxr2, BC023829, Msx3, Nicol1, Smok2a,
Ahrr, Muc5ac, Slc22a15, Vps18, Gtpbp4, Tead3, Rhbdf2, Map6, Top3b, Phactr3, Kctd15, Zfp951, Brd10, Psors1c2, Hs1bp3, Tert, Txndc15, Naalad2, Ankrd37, Ddit3, Gnb3, Cdk5r2, Lrrc39, Tnfrsf26, Acss2,
Fn3k, Msl3l2, Cd300lb, Rtp1, Gpsm3, Rab7, Ccdc125, Zc3h12a, Zfp292, Grm4, Sost, Med14, Ckap4, Sema4a, Lama5, Mtf1, Gemin7, Ddx17, Dhx58, Cdsn, P2rx5, Plp1, Prr14, Serpinh1, Amer3,
Or5o1, Lmna, Ephb6, Zfp579, Foxb1, Irf7, Tatdn2, Fam167b, Rreb1, Dlk1, Fli1, Dnaaf3, Socs3, Or7a39, Upk1a, Zfp451, Tmem132c, Foxp1, Plb1, Spta1, Camsap3, Gtf2ird1, Nes, Nhlh1, Clec4f,
Arpp21, Tecpr2, Xpo7, Ctf2, Numbl, Kcnk10, Dgkk, Zmat2, Kcne1, Dazap2, Evc2, Nanog, Ephb4, Commd10, Bcas1, Krtap4-6, Tmem40, Nenf, Lamtor3, Slc68a2, Klhl7, Arid1a, Fkbp3, E2f8, Paox,
Mgp, Larp7, Sf3a1, Ncs1, Clk4, Rbm10, Rtcb, Hmox2, Ttl, Fancm, Nipal2, Cdyl, Krt14, Hsd11b2, Tmem132b, Dusp21, Gsta1, Lrrc8a, Shroom2, Rbp4, Zfp869, Ttll7, C1galt1, Prdm12, Rfx4,
Zfp455, Nkx2-2, Htr7, Bax, Adamts1, Prr15, Klhl38, Bckdha, Acp5, Cyp11a1, Muc1, Sfxn1, Unc93a2, Gtf2a1l, Ifnar1, Kif20b, Tbcc, Armc9, Scml4, Sla2, Soat1, Gpr155, Fas, Slc16a12, Lhfpl2,
Wnt7b, Dut, Nbr1, Tmem35a, Dnah8, Snap29, Foxo6, Krtap9-21, Pla2g7, Phactr1, Mapk10, Kcnb1, Hba-a1, Zfp874a, Eif3k, Adam22, Srrm2, Gtsf1, Dync1li2, Rps6kl1, Dio1, Mybphl, C78339, Cux1, Ube2r2,
Brd2, Ndufb11, R3hdm4, Ganc, Col8a2, Or13c7d, Txndc9, Khdc4, Pcsk4, Fbxl13, Tnni3, H2aj, Tpst2, Or6c212, Foxh1, Ntf5, Lrtm2, Zfp1009, Rapgef5, Ccdc157, Lair1, Serpinb6b, Sdc4, Arhgap22, AU015228,
Rassf8, Rnf111, Dsg1c, Mettl9, Klrc1, Rasip1, Reep6, Acsl6, Atp8b2, Sptlc1, Kitl, Ces1d, Igf1r, Kcnc3, Trpm2, Rap1gds1, Rps25, Khnyn, Dnaaf9, Zfp963, Lhx4, Fez1, Csf2rb, Ptcra, Zfp967,
Dip2b, Pak1, Tmem98, Oas1a, Fmn2, Ints14, Lrrc25, Or5p50, Atp1a1, Nlgn2, Npl, Naca, Bpifa2, Poc5, Cfap90, Fgfr1op2, Nlrp4g, Scube3, Orc4, Vgll4, Cbx8, Nrsn1, Cryge, Vpreb1a, Akna,
Wdr7, Plekhb1, Npffr1, Hnrnpk, Bbs5, B3gnt6, Grin2c, Prss16, Prickle2, Gpr45, Lrrc51, Fpr1, Ccnd1, C1ql3, Tspan14, Itgb5, Nid1, Eml2, Wipf2, Acap2, Epha10, Eid3, Cd320, Ap1s2, Lrba,
Obox7, Susd2, Kcnj3, Plekhg5, Mageb6b1, Ahcyl2, Tomm34, Cbln3, Sod2, Npas3, Slc46a3, Lrrc3b, Pkp4, Zfp974, Zcchc10, Crnn, Pgr, Cyp4b1, Gjb2, Dazap1, Tent5b, Pde10a, Neurod2, Zgrf1, Prdm1,
Pcdh10, Scap, Dnm1, Arhgap9, Ino80b, Ccdc92, Sh3rf1, Deptor, Fkbp5, Abhd12, Trpc3, Zfp758, Atp6v0a1, Cntnap5c, Rmi1, Lalba, Glrx2, Srp68, Lmo4, Lingo1, Cela3a, Bivm, Dcpp1, Zfp516, Cdkn2d,
Eif4g3, Rac2, Simc1, Cimip2c, Nme1, Qrsl1, Tceal9, Klk15, Sack1h, Or4f4b, Kat6a, Slc39a5, Dkk2, Cul2, Obox5, Zfp600, Cfap300, Xlr5a, Exoc2, Pappa2, Trub1, Gje1, Slc50a1, Smcr8, Mrps21,
Rpl38, Hspb2, Fis1, Zfp704, Ntn5, Slc9a4, Syne1, Mip, Npy1r, Gstt3, Cinp, Ercc1, Ndufaf3, Lpar1, Man1a, Brca1, Mroh8, Grik5, Bdnf, 1700001J03Rik, Hs2st1, Epn1, Hbb-bs, Tmem232, Cyp26a1,
Tceal6, Itpka, Hoxa1, Zfp664, Grik2, Ajuba, Abi1, Nacad, Mettl3, Unc93a, Hdlbp, Ccdc12, Gsk3b, Krtdap, Or4d1, Or52a5b, Tigar, Triobp, Vstm5, Pik3r6, Sgtb, Lss, Pkhd1l1, Igsf3, Phykpl,
Pde3a, Ccdc110, Flrt2, Mapre2, Atp8a2, Lrp1, Nectin4, Slc7a9, Pnliprp2, Zfp970, Ccr6, Ubl5b, Dab2, Slc16a14, Uba6, Cks1b, Prps1, Selenof, Gm15455, Daxx, Cnot2, Proz, Rab33a, Cxcl10, Spock3,
Nln, S100g, Dpysl3, Hivep2, Aebp1, Tchp, Tex101, Tpo, Sdk1, Frmd3, Gse1, Mcm10, Acsl4, Ubr7, Evc, Ppfibp2, Prag1, Fxn, Serpini1, Fbxo46, Fap, Nfrkb, Cdk18, Padi2, BC021891,
Ssna1, Mmp14, Tmem169, Plpp7, Rbfox2, Zcchc2, Unc45b, Rims1, Gapdh, Xrcc5, Il6st, Cog2, Cd38, Get4, Klrd1, Gpr173, Slc29a4, Cpa3, Mt3, Tmppe, Fut4, Fgl2, Rhoq, Dis3l, Ldhal6b,
Htr6, Gnas, Maz, Fosb, Rbm27, Cacna1g, Mtfmt, Igf2bp3, B3glct, 6820408C15Rik, Gm5111, Zfyve21, Arl3, Reep2, Tmem201, Cabyr, Ces1b, Tmem60, Aldoc, Rabgef1, Per3, Adcy4, Plpp4, Myadml2, Hhex,
Lpcat1, Gipc1, Prkag1, Pcyt1a, Camk2n1, Ptpn13, Tagln3, Parp14, Dlg3, Zcchc13, Zfp260, Scarb1, Timeless, Pcgf1, Prelid1, Rgn, Asnsd1, Esrp1, Gpr139, Pax1, Pcyox1l, Ccdc3, 6430548M08Rik, Por, Creb5,
Slc25a22, Neu2, Cryab, Myh6, Or13p4, Zfp784, Astn1, Dcn, Ppp1r16a, Septin6, Shisa6, Phtf2, Tbx4, Ddr1, Lgmn, Gas2l2, Khk, Cpe, Lzts2, Lamb2, Lpl, Tnrc18, Naif1, Clxn, Nr2e1,
Stxbp5l, Ctsh, Cand2, Slfn5, Eya4, Phf21a, Rhcg, Eif3d, Shc1, Rnf185, Ubtfl1, Arhgef33, Adra2c, Syt1, Ltap1, Suds3, Tulp2, Vps35l, Zfp648, Atp8b3, H4c11, Cdr2, Dppa2, Arl5a, Trmt10c,
Nudt16l2, Pmvk, Pdgfra, Shtn1, Pdzd8, Klk1b3, Slc2a10, Ptma, Tlx1, S100a7l2, Ghrh, Slc35a3, Mbd5, Cela1, Tubal3, Socs6, Caskin2, Rassf9, Tmem217, Arhgef4, Garre1, Ccdc50, Neurl1a, Tanc1, 9430015G10Rik,
Gnaz, Cxcl13, Wasf3, Rarg, Atp8a1, Nat3, Hyou1, Cfap43, Nek9, Anks1, Rnf167, Was, Slc2a3, Trex1, St6galnac4, Xdh, Pfkm, Ccdc6, B3gnt8, Krtap4-13, C1qtnf12, Edaradd, Mfap4, Rapgef4, Gtf3c4,
Pcid2, Arhgap18, Mpzl2, Ceacam15, Dnaja1, Gcsam, Angptl2, Dnmt1, Col5a3, Itm2a, Slc34a2, Slc30a5, Gtf3c2, Ctsk, Fezf2, Rnft2, Marchf4, Micall1, Kcna5, Ccdc92b, Itgal, Slfn10, Bean1, Ilf3, Actn2,
Naa11, Plscr2, Mapkbp1, Epas1, Taf11, Rps6, Adcy3, Cmtm3, Auts2, Smok3a, Plppr4, Fbxw7, 2300009A05Rik, Plin5, Marchf11, Cachd1, C1qtnf1, Hoxb9, Shmt1, Runx2, Aass, Sirt2, Nifk, Ccdc148, Nav1,
Shisal1, Poglut2, Zfp280c, Aldh1a3, Bcar1, Fcgr4, Pik3cd, Slc7a10, Iqsec2, Sulf1, Gng7, Xiap, Tsen54, Gdf15, Espn, Irag2, Drc11, Cep72, Eef1a1, Dgki, Armc12, Irs1, Ciao2a, Cpne4, Lemd1,
Rnf43, Spaca4, Camp, Dnajc2
